Regulator: Polr2k (polymerase (RNA) II (DNA directed) polypeptide K)
Species: Mus musculus
Database: RegNetwork

Targets (128):
- Bdp1 (B double prime 1, subunit of RNA polymerase III transcription initiation factor IIIB)
- Brf1 (BRF1, RNA polymerase III transcription initiation factor 90 kDa subunit)
- Brf2 (BRF2, RNA polymerase III transcription initiation factor 50kDa subunit)
- Cavin1 (caveolae associated 1)
- Ccar1 (cell division cycle and apoptosis regulator 1)
- Ccnh (cyclin H)
- Ccnt1 (cyclin T1)
- Cdc40 (cell division cycle 40)
- Cdk7 (cyclin dependent kinase 7)
- Clp1 (CLP1, cleavage and polyadenylation factor I subunit)
- Cpsf1 (cleavage and polyadenylation specific factor 1)
- Cpsf2 (cleavage and polyadenylation specific factor 2)
- Cpsf3 (cleavage and polyadenylation specificity factor 3)
- Cpsf7 (cleavage and polyadenylation specific factor 7)
- Cstf2 (cleavage stimulation factor, 3' pre-RNA subunit 2)
- Cstf3 (cleavage stimulation factor, 3' pre-RNA, subunit 3)
- Ctdp1 (CTD phosphatase subunit 1)
- Dgcr8 (DGCR8, microprocessor complex subunit)
- Dhx38 (DEAH-box helicase 38)
- Dhx9 (DExH-box helicase 9)
- Drosha (drosha, ribonuclease type III)
- Eftud2 (elongation factor Tu GTP binding domain containing 2)
- Ell (elongation factor RNA polymerase II)
- Eloa (elongin A)
- Elob (elongin B)
- Eloc (elongin C)
- Ercc2 (excision repair cross-complementing rodent repair deficiency, complementation group 2)
- Ercc3 (excision repair cross-complementing rodent repair deficiency, complementation group 3)
- Ercc5 (excision repair cross-complementing rodent repair deficiency, complementation group 5)
- Ercc6 (excision repair cross-complementing rodent repair deficiency, complementation group 6)
- Ercc8 (excision repaiross-complementing rodent repair deficiency, complementation group 8)
- Gtf2a1 (general transcription factor II A, 1)
- Gtf2b (general transcription factor IIB)
- Gtf2e1 (general transcription factor II E, polypeptide 1 (alpha subunit))
- Gtf2f1 (general transcription factor IIF, polypeptide 1)
- Gtf2f2 (general transcription factor IIF, polypeptide 2)
- Gtf2h3 (general transcription factor IIH, polypeptide 3)
- Gtf2h4 (general transcription factor II H, polypeptide 4)
- Gtf3c1 (general transcription factor III C 1)
- Gtf3c3 (general transcription factor IIIC, polypeptide 3)
- Gtf3c4 (general transcription factor IIIC, polypeptide 4)
- Hnrnpa0 (heterogeneous nuclear ribonucleoprotein A0)
- Hnrnpa2b1 (heterogeneous nuclear ribonucleoprotein A2/B1)
- Hnrnpf (heterogeneous nuclear ribonucleoprotein F)
- Hnrnpu (heterogeneous nuclear ribonucleoprotein U)
- Hnrnpul1 (heterogeneous nuclear ribonucleoprotein U-like 1)
- Lsm2 (LSM2 homolog, U6 small nuclear RNA and mRNA degradation associated)
- Lzts1 (leucine zipper, putative tumor suppressor 1)
- Mettl3 (methyltransferase 3, N6-adenosine-methyltransferase complex catalytic subunit)
- Mnat1 (menage a trois 1)
- Ncbp1 (nuclear cap binding protein subunit 1)
- Ncbp2 (nuclear cap binding protein subunit 2)
- Nelfb (negative elongation factor complex member B)
- Nelfe (negative elongation factor complex member E, Rdbp)
- Nfib (nuclear factor I/B)
- Pcbp1 (poly(rC) binding protein 1)
- Pcbp2 (poly(rC) binding protein 2)
- Polr1a (polymerase (RNA) I polypeptide A)
- Polr1b (polymerase (RNA) I polypeptide B)
- Polr1c (polymerase (RNA) I polypeptide C)
- Polr1h (RNA polymerase I subunit H)
- Polr2b (polymerase (RNA) II (DNA directed) polypeptide B)
- Polr2d (polymerase (RNA) II (DNA directed) polypeptide D)
- Polr2e (polymerase (RNA) II (DNA directed) polypeptide E)
- Polr2f (polymerase (RNA) II (DNA directed) polypeptide F)
- Polr2g (polymerase (RNA) II (DNA directed) polypeptide G)
- Polr2h (polymerase (RNA) II (DNA directed) polypeptide H)
- Polr2i (polymerase (RNA) II (DNA directed) polypeptide I)
- Polr2j (polymerase (RNA) II (DNA directed) polypeptide J)
- Polr2l (polymerase (RNA) II (DNA directed) polypeptide L)
- Polr3a (polymerase (RNA) III (DNA directed) polypeptide A)
- Polr3b (polymerase (RNA) III (DNA directed) polypeptide B)
- Polr3d (polymerase (RNA) III (DNA directed) polypeptide D)
- Polr3e (polymerase (RNA) III (DNA directed) polypeptide E)
- Polr3f (polymerase (RNA) III (DNA directed) polypeptide F)
- Polr3g (polymerase (RNA) III (DNA directed) polypeptide G)
- Polr3h (polymerase (RNA) III (DNA directed) polypeptide H)
- Polr3k (polymerase (RNA) III (DNA directed) polypeptide K)
- Prpf4 (pre-mRNA processing factor 4)
- Prpf6 (pre-mRNA splicing factor 6)
- Prpf8 (pre-mRNA processing factor 8)
- Rbm5 (RNA binding motif protein 5)
- Rngtt (RNA guanylyltransferase and 5'-phosphatase)
- Rnmt (RNA (guanine-7-) methyltransferase)
- Rpf2 (ribosome production factor 2 homolog)
- Rrn3 (RRN3 RNA polymerase I transcription factor homolog (yeast))
- Sf3a1 (splicing factor 3a, subunit 1)
- Sf3a3 (splicing factor 3a, subunit 3)
- Sf3b1 (splicing factor 3b, subunit 1)
- Sf3b2 (splicing factor 3b, subunit 2)
- Sf3b3 (splicing factor 3b, subunit 3)
- Sf3b4 (splicing factor 3b, subunit 4)
- Sf3b5 (splicing factor 3b, subunit 5)
- Sf3b6 (splicing factor 3B, subunit 6)
- Smc1a (structural maintenance of chromosomes 1A)
- Snapc1 (small nuclear RNA activating complex, polypeptide 1)
- Snapc2 (small nuclear RNA activating complex, polypeptide 2)
- Snapc3 (small nuclear RNA activating complex, polypeptide 3)
- Snrnp200 (small nuclear ribonucleoprotein 200 (U5))
- Snrnp40 (small nuclear ribonucleoprotein 40 (U5))
- Snrnp70 (small nuclear ribonucleoprotein 70 (U1))
- Snrpa1 (small nuclear ribonucleoprotein polypeptide A')
- Snrpd1 (small nuclear ribonucleoprotein D1)
- Snrpd3 (small nuclear ribonucleoprotein D3)
- Snrpf (small nuclear ribonucleoprotein polypeptide F)
- Snrpg (small nuclear ribonucleoprotein polypeptide G)
- Srsf1 (serine and arginine-rich splicing factor 1)
- Srsf11 (serine and arginine-rich splicing factor 11)
- Srsf6 (serine and arginine-rich splicing factor 6)
- Srsf9 (serine and arginine-rich splicing factor 9)
- Ssb (small RNA binding exonuclease protection factor La)
- Sugp1 (SURP and G patch domain containing 1)
- Supt4a (SPT4A, DSIF elongation factor subunit)
- Supt5 (suppressor of Ty 5, DSIF elongation factor subunit)
- Taf1 (TATA-box binding protein associated factor 1)
- Taf1b (TATA-box binding protein associated factor, RNA polymerase I, B)
- Taf1c (TATA-box binding protein associated factor, RNA polymerase I, C)
- Taf4 (TATA-box binding protein associated factor 4)
- Taf6 (TATA-box binding protein associated factor 6)
- Taf9 (TATA-box binding protein associated factor 9)
- Tbp (TATA box binding protein)
- Tcea1 (transcription elongation factor A (SII) 1)
- Ttf1 (transcription termination factor, RNA polymerase I)
- U2af1 (U2 small nuclear ribonucleoprotein auxiliary factor (U2AF) 1)
- U2af2 (U2 small nuclear ribonucleoprotein auxiliary factor (U2AF) 2)
- Upf3b (UPF3 regulator of nonsense transcripts homolog B (yeast))
- Xab2 (XPA binding protein 2)
- Zfp143 (zinc finger protein 143)
